# von Willebrand disease 3

Organism: Homo sapiens
Source: GenCC gene-disease validity submissions

Genes (1):
- VWF (von Willebrand factor): supportive (autosomal recessive, Orphanet) PMID:20301765; strong (autosomal recessive, PanelApp Australia)

Identifier: MONDO:0010191
